encoding
Homo sapiens, Harmonizome dataset GeneRIF Biological Term Annotations

Set type: biological term
Association: gene-biological term associations from literature-supported statements describing functions of genes
Measurement: association by literature curation

Genes (905):
RGS4, COL5A1, ADRA2B, PRSS16, NOL3, PRDM16, DTX2, NDUFA9, SLA2, MECP2, FUS, MTHFR, RGS9, LGALS2, KMT2A, PSEN1, XIAP, ADRB1, MRI1, DAB1, PRP4K, SCN9A, DKC1, C1GALT1C1, NUDT15,
NDUFAF3, PTPN2, CACNA1C, ABCB5, NRGN, DSG1, SOX5, ZNF284, NR2F1, AGT, PPP2R2B, FAT4, KIR3DL1, INSR, LAMP2, TH, HCRTR2, VLDLR, IL23A, IL4R, SGCE, C19orf12, NFE2L2, CPE, SELL,
IFNG, GNRH1, POMC, AK2, CSNK2A1, ADIPOR1, NLGN4X, SEC14L3, RFX4, CCR5, POLR3B, ATP6AP2, MUC5B, RNU4ATAC, CYP2J2, JUP, DIABLO, SYNE2, NPC1, GC, SLCO1C1, SLC4A1, GAL3ST1, SLC35A1, GNE,
NOD2, KCNJ3, PINK1, FFAR1, TMEM70, MTUS1, SLC16A10, CYP2C9, RCC1, TNFAIP8, MYOT, ANTXR1, CA12, STAT3, CCDC83, BCL3, FGB, NCSTN, NAT2, CHMP2B, NPPA, NFKBIA, P3H2, PDK1, KLF6,
CXCR4, CHST14, EZH2, XRCC1, CDKN2A, MIR433, PON1, CTH, SKIC2, IRAK1, IGF1, OPRM1, OGG1, OPRD1, GAD1, KLRK1, SUN1, POLB, CHKB, FAS, BTK, CLCNKB, HIF1A, CYP26B1, PXYLP1,
LILRA2, ANKRD1, NRG1, AP5M1, TYRP1, STXBP1, SDHD, CYP2C19, DNAI1, ACVR1, LTA, IGFBP5, BLK, PCSK1, CD44, PARP1, APOA1, CHRNA3, DAOA, CDKN1B, CACNB1, LAMB2, CLN3, MMP9, KCNQ2,
ACSL4, MMP3, PLRG1, TFAP2B, KIR2DL3, BCO1, ACKR1, GJA1, ERCC4, ZEB1, KPTN, PTPRC, CCL3L1, GLG1, HBG1, BIK, DCTN1, VEGFD, AKAP13, IKBKG, BARD1, PLA2G2A, PROK2, CD34, DBI,
LARS2, HOXA9, NTRK3, SPG11, IFNGR1, DIO2, COL6A1, STAR, AGR2, BMPR2, HTR1D, SERPINA4, SLC1A3, MMP2, ACE, RDM1, BHLHA15, HES1, BAP1, PDE4D, MIR1279, CD14, TACR3, MTVR2, AURKA,
DCT, LEP, SUZ12, KEL, GRP, DSP, AP3B2, FCGR2B, ALDH1A3, LAMB1, ANP32A, FFAR3, MTNR1B, OSBPL10, ABCB1, NBEAL2, HIC1, APC2, HSD11B1, PYCR1, VASH1, PLA2G10, ESR1, PLA2G3, IL12B,
CASP9, RNASE2, IFNGR2, FASN, CTC1, LRRK2, B3GALT6, HOXA10, YY1, LILRB3, OPRK1, FHL1, HDAC9, AGTR1, PDLIM3, RAB26, TYR, BPI, PTH, SYT10, FLT4, SLC34A1, PHF19, CHRNB4, CFH,
ATP1A2, TLR4, TNFAIP3, REL, TLR9, RAD9A, COA8, RGS9BP, ADM, CACNA2D1, MIR34A, CACNA1A, FERMT3, NOS3, ZFP36, TBX21, LBR, IL2, DYSF, MAPT, CASP3, KCNC3, RAB6C, SMOC1, MIR221,
TRPV4, SLCO3A1, SPINK5, TP53, ERCC2, TNFRSF6B, KRT10, MYBPC3, SYNC, LMNA, PTPN13, RIGI, ZFHX3, C3AR1, JAK2, IRF8, MYO6, RELN, NCOA3, RETREG1, CYP7A1, FGA, FTL, ATP2B4, ALPP,
ATP8B1, CDH23, IL17RA, SHANK3, CSF3R, PLA2G6, SAR1B, MIR675, RFXAP, LIMS3, GJB2, GSTT1, SLC25A4, DDR1, CFP, CLN5, MYOZ1, PRKD1, TLR2, CRISP3, DISC1, DLG4, MTHFD1, PNPT1, CCND1,
CHI3L1, GRIA2, SPINT3, LILRB1, ALDH7A1, NF1, DNMT3B, NPHS2, MED25, ADRB3, COX4I1, HAX1, ZEB2, PDGFB, AQP2, SLC26A7, ORC4, APP, STAMBP, H6PD, DCAF17, AICDA, ZBTB16, DRD2, SLC1A2,
PTPN12, DPP6, HSPE1, UBE4A, ANKS6, MMP13, RUNX1, HMGCS1, STXBP2, PORCN, CLCN5, WNT5A, PIP4K2A, TGFBR1, MED12, IL10RB, TREX1, SOAT1, TNFRSF11B, IFIH1, ZNF444, HDC, IL33R, HGF, NSUN2,
GRIK1, RTN4, SREBF2, BGN, GLIS2, FAM89B, CTLA4, ZC3H14, SPAG16, KCNQ1, COL3A1, POR, CSNK2B, ADIPOR2, HRK, CCL5, ICAM1, MIR145, TMX2, AR, KCNJ8, CD74, EGR1, SNW1, STAT1,
KIF7, NUP98, DNMT1, COPZ2, PDCD1, PLA1A, VWF, CLDN5, OPA1, GSTP1, RUNX3, PCMT1, NOTCH2, SLC15A2, CASQ2, TGFBR2, IFT43, MYO15A, ITGA2B, LRP8, INHBA, DTL, ACTN4, CYP1B1, MC4R,
TNFRSF18, OCLN, PPM1D, COMP, TGFB2, RPS4Y1, ENGASE, LILRB4, TRPV6, PTER, TMPRSS11B, NR1I2, MIR9-1, RNF114, RUNDC3B, SLC7A5, SLC35A2, P4HTM, SLC22A12, SDHC, ACTA2, HDAC11, BCOR, CHST8, SLCO4A1,
C3, SIRT3, SLC26A8, HAMP, COL2A1, NBEA, INPP5E, LAMA1, TSLP, IKZF1, IDI2, HTR2C, COL1A1, NOMO1, NLGN3, TERC, SOD3, LST1, GJC1, CTRC, UGT1A1, TEAD4, PGAP2, CCNB3, MYH7,
GJA8, ST8SIA6, ALDH1B1, MFN2, CFTR, B4GALNT1, SLC22A4, ERVW-1, RPL11, COL1A2, FLT3, IL18, H19, MIR127, GHRH, EMD, APOL1, SLURP1, IL1A, ICAM4, RHOA, DLG3, IGHMBP2, TNFSF14, RBM20,
CYP2D6, IL2RA, IL10RA, ITGB3, SLC2A9, PRKAR1A, CYS1, IL1B, GCSH, ABCC2, ERBB2, FANCF, SRR, EGFR, CLRN1, SPI1, DNAH5, NDE1, F2, GRN, ABCG2, ALOX5AP, HNF4A, KDM1A, MMP1,
GPR50, COL18A1, NPHP4, MAOB, FGG, TK1, PAM, FIG4, SFXN4, ECSCR, SQSTM1, RAB3D, CXCR2, GLP2R, HLA-C, OSMR, JUN, TNFRSF1A, FGD4, COMT, TTN, PIK3CA, CARD14, EPAS1, DCTN4,
KPRP, ACSF3, NOS2, MESTIT1, COL4A4, FTO, RAB27A, SPINK1, ZFP36L1, KAZN, TLR5, CXCR1, APOE, SFTPC, MAVS, SIRT1, IFT20, MTR, BSND, JPH3, ELAVL1, CXADR, KIT, SLC7A8, KCNK2,
DTNBP1, PDX1, BCR, P2RX7, PPARG, PROKR2, KALRN, CFB, SOD1, SHH, BRCA1, MAPK10, ADCYAP1, SLCO2A1, KMT2C, NCF2, VEGFA, DEFB104A, SLC4A5, ATRX, CRHR1, SLC24A5, SOD2, FGFR2, CFL2,
HLA-DQB1, MIR132, STAT5B, ARIH2, TNFSF10, VCAN, DHX9, TRMU, TNF, KLF7, PLG, GNPDA1, BCO2, TNFSF11, ORC1, DDR2, CCL2, MIR218-2, GSTM1, GABBR1, ST6GALNAC1, FOXO1, NR3C1, RHOT1, TOR1AIP1,
SOX10, CRHR2, SLC6A4, SYT14, CD36, KCNJ11, IQSEC2, CDKN1A, HPGD, STING1, HR, DAXX, ROBO1, LIN28B, PDE6C, KCNJ6, XRCC5, CREB3L1, RTN4R, GBA1, EXT1, SRSF1, ADCYAP1R1, HNRNPR, NOG,
GATA1, COL4A5, CAPN3, SF3B1, COPG2IT1, C5AR1, RARS2, TERT, MKI67, P2RY12, CHRNA7, MIR31, NRF1, SAR1A, CEP83, PPARGC1B, PTGS2, PPARGC1A, ERMAP, MEN1, COPZ1, EIF3A, CACNB2, HMCN1, PPP2R2C,
FADS2, KEAP1, TYMP, GUSB, DDX46, ADIPOQ, MXI1, CXCL8, TNFRSF14, TFAP4, PTPN22, COL6A2, DDT, HSPD1, SELP, PRNP, CYP27B1, TACR1, DEFB4A, IL6, PTEN, ZFP36L2, ABCA1, BDNF, CDCA5,
RYR2, GNAS, MYL11, CAV1, NDUFAF4, IL1RN, TCIRG1, SUCLA2, PROZ, PRKN, SCAP, RRM2B, AOX1, RANBP2, ACP3, DDX17, NTRK1, BRAF, PREPL, FKRP, MIR512-1, CEBPE, NAIP, ALMS1, SLC25A1,
PTK2, EPCAM, TNFRSF13B, BIRC5, SLCO1A2, ADRB2, LAMC1, MUC1, SELE, TGFB1, TYROBP, NCR3, PTGER3, ANTXR2, SOX9, TP63, FKBP10, GUCY2D, KCNA1, PCDH11Y, MSH2, CPSF6, CHRNA4, DNMT3A, SDHB,
PPP3R1, APOA2, MAP3K8, MIXL1, EPHX1, MT-CO1, CLDN8, NLRC4, CLDN12, IDI1, TRPV1, IL33, MIR218-1, EIF4G1, PRKAG3, TEK, SRPK2, REST, POLR3A, SLC3A2, IL4, ARHGAP5, FGF2, L1CAM, MAF,
TARDBP, LTBR, CDSN, CYP1A1, IFNA1, SERPINF1, SDHA, TNFRSF11A, PLA2G5, SEL1L, F10, CCND2, PKNOX1, TAC3, AGRN, MIR9-3, UNC13D, UPK1B, SLC26A4, FADS1, TYW2, PIP4K2B, XRCC6, CSK, MTTP,
DROSHA, IL22, CYP21A2, CYP11A1, IL2RB, MPO, APOB, SLC12A3, YBX1, MGST1, MSH6, ADH1C, RBM28, CYP11B1, ATP2A2, GRPR, PAX3, KSR1, IL13, SPART, FLG, SELENOF, WASF1, CCL16, CSF3,
PCSK9, GJB6, CHRNB2, MIR146A, COLQ, SCN5A, PSMD13, CHRNA5, CLDN1, SYNE1, MIR548M, GSTA1, CDC25A, FH, LILRB2, GNB3, KRT9, RPSA, MYOG, COL4A3, SPP1, AHR, SLC16A2, RYR1, DEFB1,
AVPR2, CRP, AP3B1, IL3, AMELX, MYC, PRLR, PRKAG2, PRKACB, PROM1, DPYSL3, CLCNKA, HGSNAT, DMPK, HSPB1, AGER, DCHS1, COASY, KCNQ4, CHRM2, EDN1, CPA3, ALPL, MIR9-2, GLTP,
IL7R, FTH1, SUFU, IL5, HMGCR, ATP6V0A2, PKLR, SLC26A5, FNDC5, ADAM17, CYP2A13, TPRN, NTRK2, HOGA1, IPMK, LTBP1, IL10, FGFR3, MUTYH, RNASET2, POLR2J, SLC22A11, OXTR, TRIM63, GCDH,
GLB1, VDR, TREM2, SMARCA4, SATB2
